# PCDH9-AS4

Organism: Homo sapiens
Source: Enrichr library lncHUB lncRNA Co-Expression
Set type: genes whose expression correlates most with the named gene across public RNA-seq samples
Resource: https://amp.pharm.mssm.edu/lnchub/

Genes (100):
ADAM20, AGO2, AGO3, ALMS1, ANKAR, ANKRD30A, ANKRD36, ANKRD36B, ANKRD36C, ARHGAP29, ARHGAP5, ATXN1, BAZ2B, BIRC6, CACNB4, DNAH7, DNM3, DOCK1, DOCK4, FSIP2, GALNTL5, GCNT7, GPR52, GPR82, HAPSTR1,
HMBOX1, IMPG1, INO80D, KANSL1L, KCNRG, KMT2C, KRABD5, LDHAL6B, LRCH2, LRP1B, LRP2BP, MAK, MBD5, MKLN1, MYO6, NF1, NOTCH2NLA, OCLM, OR13H1, OR14A2, PBOV1, PCDH9, PLEKHA3, POU5F2, PRSS37,
RALGAPA1, RBM12B, RC3H1, REV3L, RGPD5, RGPD6, RGPD8, RNF113B, SHPRH, SLC35F5, SLC60A2, SNX13, SPDYE5, SUMO4, SYNE1, TAS2R13, TAS2R19, TAS2R20, TAS2R3, TAS2R30, TAS2R31, TAS2R4, TAS2R43, TAS2R46, TAS2R50,
TRIM13, TYW5, UBN2, USP34, USP45, VMP1, VPS13B, WDPCP, WDR74, ZBTB20, ZBTB37, ZDBF2, ZDHHC21, ZNF124, ZNF451, ZNF460, ZNF484, ZNF493, ZNF518A, ZNF678, ZNF708, ZNF782, ZNF790, ZNF91, ZSCAN23
